Set: transmembrane receptor protein kinase activity (GO:0019199)
Species: Caenorhabditis elegans
Database: WormEnrichr library GO Molecular Function 2018
Set type: genes annotated to a Gene Ontology molecular function

Genes (31):
B0252.1 cam-1 daf-2 daf-4 egl-15 F09A5.2 F09G2.1 F11E6.8 F59F5.3 flor-1 kin-15 kin-16 kin-23 kin-30 kin-36 kin-9 let-23 lin-18 old-1 old-2 R09D1.12 R09D1.13 scd-2 svh-2 vab-1
ver-1 ver-3 ver-4 W03A5.1 W04G5.10 Y50D4B.6
